# sequestering of actin monomers

Organism: Homo sapiens
Source: Harmonizome dataset GO Biological Process Annotations 2015
Set type: biological process

The selective interaction of actin monomers with specific molecules that inhibit their polymerization by preventing their access to other monomers. (Gene Ontology, GO_0042989)

Genes (7):
TWF2, TWF1, SCIN, TMSB10, TMSB4Y, GSN, TMSB4X

Link: http://amigo.geneontology.org/amigo/term/GO:0042989
